Organism: Saccharomyces cerevisiae
Source: YeastEnrichr library KEGG 2019
Set type: genes taking part in a curated pathway

Genes (10):
- ABZ1 (4-amino-4-deoxychorismate synthase)
- ABZ2 (aminodeoxychorismate lyase ABZ2)
- DFR1 (dihydrofolate reductase)
- FOL1 (trifunctional dihydropteroate synthetase/dihydrohydroxymethylpterin pyrophosphokinase/dihydroneopterin aldolase FOL1)
- FOL2 (GTP cyclohydrolase I)
- FOL3 (dihydrofolate synthase)
- MET7 (tetrahydrofolate synthase)
- PHO8 (alkaline phosphatase PHO8)
- RIB1 (GTP cyclohydrolase II)
- RMA1 (putative tetrahydrofolate synthase)

Gene set: Folate biosynthesis
